Relations of Homo sapiens NGB in curated interaction databases, through Pathway Commons

NGB interacts with ABRAXAS2 (BioGRID) [PMID 31405213]; ACTBL2 (BioGRID) [PMID 31405213]; ACTC1 (BioGRID) [PMID 31405213]; AKT1 (BioGRID) [PMID 23904011]; ALDOA (BioGRID) [PMID 31405213]; ALYREF (BioGRID) [PMID 31405213]; ANXA1 (BioGRID) [PMID 31405213]; ATP1B2 (HPRD) [PMID 12958655]; ATP5F1A (BioGRID) [PMID 31405213]; ATP5F1B (BioGRID) [PMID 31405213]; BANF1 (BioGRID) [PMID 31405213]; BTBD2 (IntAct/BioGRID) [PMID 32296183]; C1orf94 (IntAct/BioGRID) [PMID 25416956]; CBX3 (BioGRID) [PMID 31405213]; CCNB1 (IntAct/BioGRID) [PMID 28514442, 33961781]; CCT3 (BioGRID) [PMID 31405213]; CCT4 (BioGRID) [PMID 31405213]; CCT5 (BioGRID) [PMID 31405213]; CCT6A (BioGRID) [PMID 31405213]; CCT8 (BioGRID) [PMID 31405213]; CFL1 (BioGRID) [PMID 31405213]; CKB (BioGRID) [PMID 31405213]; CNBP (BioGRID) [PMID 31405213]; CNTNAP4 (BioGRID) [PMID 31405213]; DDIT4L (IntAct/BioGRID) [PMID 32296183].
NGB interacts with DHX9 (BioGRID) [PMID 31405213]; DLST (BioGRID) [PMID 31405213]; DPYSL2 (BioGRID) [PMID 31405213]; DUT (BioGRID) [PMID 31405213]; EIF4A1 (BioGRID) [PMID 31405213]; ENO2 (BioGRID) [PMID 31405213]; ERH (BioGRID) [PMID 31405213]; EWSR1 (BioGRID) [PMID 31405213]; FAM120A (BioGRID) [PMID 31405213]; FASN (BioGRID) [PMID 31405213]; FLOT1 (BIND/BioGRID/HPRD) [PMID 15120622, 15939299]; FSCN1 (BioGRID) [PMID 31405213]; GATAD2B (IntAct/BioGRID) [PMID 32296183]; GNAI1 (BioGRID/HPRD) [PMID 12860983]; GNAI2 (HPRD) [PMID 12860983]; GNAI3 (HPRD) [PMID 12860983]; GNAO1 (BioGRID/HPRD) [PMID 12860983]; GNB3 (BioGRID) [PMID 31405213]; GPI (BioGRID) [PMID 31405213]; GSTP1 (BioGRID) [PMID 31405213]; H2AC1 (BioGRID) [PMID 31405213]; H2AC21 (BioGRID) [PMID 31405213]; HADHA (BioGRID) [PMID 31405213]; HMGB1 (BioGRID) [PMID 31405213]; HMGN1 (BioGRID) [PMID 31405213].
NGB interacts with HNRNPA3 (BioGRID) [PMID 31405213]; HNRNPD (BioGRID) [PMID 31405213]; HNRNPL (BioGRID) [PMID 31405213]; HNRNPM (BioGRID) [PMID 31405213]; HP (BioGRID) [PMID 31405213]; HSP90B1 (BioGRID) [PMID 31405213]; HSPA5 (BioGRID) [PMID 31405213]; HSPA9 (BioGRID) [PMID 31405213]; HSPB1 (BioGRID) [PMID 31405213]; IHO1 (IntAct/BioGRID) [PMID 25416956, 32296183]; ITIH3 (BioGRID) [PMID 31405213]; KBTBD3 (BioGRID) [PMID 31405213]; KHDRBS1 (BioGRID) [PMID 31405213]; KIAA1614 (BioGRID) [PMID 31405213]; KSR2 (BioGRID) [PMID 31405213]; L3MBTL3 (IntAct/BioGRID) [PMID 25416956, 32296183]; LDHB (BioGRID) [PMID 31405213]; LRPPRC (BioGRID) [PMID 31405213]; MAP1LC3B (BioGRID) [PMID 34943907]; MAP4 (BioGRID) [PMID 31405213]; MAPK14 (BioGRID) [PMID 29416029]; MAX (BIND) [PMID 12808131]; MEI4 (IntAct/BioGRID) [PMID 32296183]; MPP2 (IntAct/BioGRID) [PMID 28514442, 33961781]; MT1G (BioGRID) [PMID 31405213].
NGB interacts with MUC16 (BioGRID) [PMID 31405213]; MYC (BIND) [PMID 12808131]; MYH10 (BioGRID) [PMID 31405213]; MYH9 (BioGRID) [PMID 31405213]; MYL6B (BioGRID) [PMID 31405213]; NACA (BioGRID) [PMID 31405213]; NAP1L1 (BioGRID) [PMID 31405213]; NIF3L1 (IntAct/BioGRID) [PMID 32296183]; NOLC1 (BioGRID) [PMID 31405213]; PARK7 (BioGRID) [PMID 31405213]; PCBP1 (BioGRID) [PMID 31405213]; PCBP3 (BioGRID) [PMID 31405213]; PDIA3 (BioGRID) [PMID 31405213]; PDIA4 (BioGRID) [PMID 31405213]; PDIA6 (BioGRID) [PMID 31405213]; PFN2 (BioGRID) [PMID 31405213]; PGK1 (BioGRID) [PMID 31405213]; PLXNA4 (BioGRID) [PMID 31405213]; PPP2R5D (BioGRID) [PMID 31405213]; PRDX2 (BioGRID) [PMID 31405213]; PSMD10 (BioGRID) [PMID 31405213]; PTBP1 (BioGRID) [PMID 31405213]; PTEN (BioGRID) [PMID 23904011]; PTH (BioGRID) [PMID 31405213]; RACK1 (BioGRID) [PMID 31405213].
NGB interacts with RANBP2 (BioGRID) [PMID 31405213]; REL (IntAct/BioGRID) [PMID 25416956, 32296183]; RPA2 (BioGRID) [PMID 31405213]; RPL10 (BioGRID) [PMID 31405213]; RPL13A (BioGRID) [PMID 31405213]; RPL15 (BioGRID) [PMID 31405213]; RPL26 (BioGRID) [PMID 31405213]; RPL30 (BioGRID) [PMID 31405213]; RPL34 (BioGRID) [PMID 31405213]; RPL36A (BioGRID) [PMID 31405213]; RPL38 (BioGRID) [PMID 31405213]; RPL5 (BioGRID) [PMID 31405213]; RPL7 (BioGRID) [PMID 31405213]; RPLP0 (BioGRID) [PMID 31405213]; RPLP2 (BioGRID) [PMID 31405213]; RPS13 (BioGRID) [PMID 31405213]; RPS3A (BioGRID) [PMID 31405213]; RPS4X (BioGRID) [PMID 31405213]; RPS7 (BioGRID) [PMID 31405213]; RPSA (BioGRID) [PMID 31405213]; RTL1 (BioGRID) [PMID 31405213]; RUFY1 (BioGRID) [PMID 31405213]; RUFY3 (BioGRID) [PMID 31405213]; RUVBL1 (BioGRID) [PMID 31405213]; SLC25A31 (BioGRID) [PMID 31405213].
NGB interacts with SMC3 (BioGRID) [PMID 31405213]; SNRPA (BioGRID) [PMID 31405213]; SNRPC (BioGRID) [PMID 31405213]; SNRPD1 (BioGRID) [PMID 31405213]; SNRPD2 (BioGRID) [PMID 31405213]; SNRPF (BioGRID) [PMID 31405213]; SNU13 (BioGRID) [PMID 31405213]; SRSF8 (BioGRID) [PMID 31405213]; SSBP1 (BioGRID) [PMID 31405213]; TAF1 (BIND) [PMID 12808131]; TBC1D5 (BioGRID) [PMID 31405213]; TDO2 (IntAct/BioGRID) [PMID 25416956, 32296183]; TEPSIN (IntAct/BioGRID) [PMID 32296183]; TEX264 (BioGRID) [PMID 31405213]; TF (BioGRID) [PMID 31405213]; TRIM28 (BioGRID) [PMID 31405213]; TRIM32 (IntAct/BioGRID) [PMID 28514442, 33961781]; TUBA1A (BioGRID) [PMID 31405213]; TUBA4B (BioGRID) [PMID 31405213]; TUBB4A (BioGRID) [PMID 31405213]; UBA1 (BioGRID) [PMID 31405213]; UCHL1 (BioGRID) [PMID 31405213]; USP44 (BioGRID) [PMID 31405213]; VAC14 (IntAct/BioGRID) [PMID 25416956, 32296183]; VAPA (BioGRID) [PMID 31405213].
NGB interacts with VAPB (BioGRID) [PMID 31405213]; VIM (BioGRID) [PMID 31405213]; WBP11 (BioGRID) [PMID 31405213]; WTAP (BioGRID) [PMID 31405213]; XRCC5 (BioGRID) [PMID 31405213]; XRCC6 (BioGRID) [PMID 31405213]; YBX1 (BioGRID) [PMID 31405213]; YTHDF3 (BioGRID) [PMID 31405213]; YWHAB (BioGRID) [PMID 31405213]; YWHAE (BioGRID) [PMID 31405213]; YWHAG (BioGRID) [PMID 31405213]; YWHAZ (BioGRID) [PMID 31405213]; ZNF655 (IntAct/BioGRID) [PMID 32296183].